Organism: Mus musculus
Source: miEAA, GO Annotations indirect mature

microRNAs (9):
mmu-miR-667-3p, mmu-miR-467f, mmu-miR-501-5p, mmu-miR-139-5p, mmu-miR-466f-3p, mmu-miR-3968, mmu-miR-669m-3p, mmu-miR-1197-3p, mmu-miR-466n-3p

microRNA set: negative regulation of chorionic trophoblast cell proliferation (GO:1901383)
